# monoatomic ion channel activity

Organism: Homo sapiens
Source: Gene Ontology annotations
Aspect: molecular function
Evidence codes: IDA direct assay; IEA electronic annotation; IMP mutant phenotype; ISS sequence or structural similarity; TAS traceable author statement

Enables the facilitated diffusion of a monoatomic ion (by an energy-independent process) by passage through a transmembrane aqueous pore or channel without evidence for a carrier-mediated mechanism. May be either selective (it enables passage of a specific ion only) or non-selective (it enables passage of two or more ions of same charge but different size).

Genes annotated directly (9):
- CALHM5 (calcium homeostasis modulator family member 5): enables, IDA PMID:41894331; IEA
- TRPM5 (transient receptor potential cation channel subfamily M member 5): enables, TAS PMID:10607831; IDA PMID:14634208; IEA
- P2RX5 (purinergic receptor P2X 5): enables, TAS PMID:9414125; IEA
- TMEM120A (transmembrane protein 120A): enables, ISS
- SCNN1G (sodium channel epithelial 1 subunit gamma): enables, IMP PMID:22864553
- DCD (dermcidin): enables, IDA PMID:22262861
- KCNK3 (potassium two pore domain channel subfamily K member 3): enables, IMP PMID:12198146
- TRPV2 (transient receptor potential cation channel subfamily V member 2): enables, TAS PMID:10201375; IEA
- CHRNA7 (cholinergic receptor nicotinic alpha 7 subunit): enables, IDA (part of response to acetylcholine) PMID:17898229; IEA

Genes annotated directly: enables, IEA (176):
ASIC1, ASIC2, CACNA1A, CACNA1B, CACNA1C, CACNA1D, CACNA1E, CACNA1F, CACNA1G, CACNA1H, CACNA1I, CACNA1S, CATSPER1, CATSPER2, CATSPER3, CATSPER4, CHRFAM7A, CHRNA1, CHRNA10, CHRNA2, CHRNA3, CHRNA4, CHRNA5, CHRNA6, CHRNA9,
CHRNB1, CHRNB2, CHRNB3, CHRNB4, CHRND, CHRNE, CHRNG, CNGA1, CNGA2, CNGA3, CNGA4, CNGB1, CNGB3, GABRA1, GABRA2, GABRA3, GABRA4, GABRA5, GABRA6, GABRB1, GABRB2, GABRB3, GABRD, GABRE, GABRG1,
GABRG2, GABRG3, GABRP, GABRQ, GABRR1, GABRR2, GABRR3, GJC1, GJD3, GLRA1, GLRA2, GLRA3, GLRB, GRIA1, GRIA2, GRIA3, GRIA4, GRID1, GRID2, GRIK1, GRIK2, GRIK3, GRIK4, GRIK5, GRIN1,
GRIN2A, GRIN2B, GRIN2C, GRIN2D, GRIN3A, GRIN3B, HCN1, HCN2, HCN3, HCN4, HTR3A, HTR3B, HTR3C, HTR3D, HTR3E, HVCN1, ITPR1, ITPR2, ITPR3, KCNA1, KCNA10, KCNA2, KCNA3, KCNA4, KCNA5,
KCNA6, KCNA7, KCNB1, KCNB2, KCNC1, KCNC2, KCNC3, KCNC4, KCND1, KCND2, KCND3, KCNF1, KCNG1, KCNG2, KCNG3, KCNG4, KCNH1, KCNH2, KCNH3, KCNH4, KCNH5, KCNH6, KCNH7, KCNH8, KCNMA1,
KCNQ1, KCNQ2, KCNQ3, KCNQ4, KCNQ5, KCNS1, KCNS2, KCNS3, KCNU1, KCNV1, KCNV2, NALCN, P2RX1, P2RX2, P2RX3, P2RX4, P2RX6, P2RX7, RYR1, RYR2, RYR3, SCN10A, SCN11A, SCN1A, SCN2A,
SCN3A, SCN4A, SCN5A, SCN7A, SCN8A, SCN9A, SLC9C1, TPCN1, TPCN2, TPTE, TPTE2, TRPA1, TRPC4, TRPC5, TRPC6, TRPM1, TRPM2, TRPM3, TRPM4, TRPM8, TRPV1, TRPV3, TRPV4, TRPV5, TRPV6,
ZACN

Shown not to apply (3):
- MCUB (mitochondrial calcium uniporter dominant negative subunit beta): enables, ISS
- TMEM120A : enables, IMP PMID:34374645; IDA PMID:34409941; IDA PMID:34465718
- TMEM120B (transmembrane protein 120B): enables, ISS

Further genes annotated to more specific terms (251):
MCOLN3, OTOP1, PKD2L1, KCNJ1, TMC3, CALHM4, KCNJ14, TMC6, SLC7A11, CALHM6, CFTR, MCU, BEST4, BEST3, KCNJ13, GPM6A, CACNG4, KCNN1, CACNA2D4, TMEM43, KCNK16, CLIC6, SNAP25, TTYH2, CLCA4,
KCNAB2, TMC8, SLC17A8, ATP5F1D, ATP6V0C, ATP5PD, APOL1, FXYD3, TMEM38A, SLC24A1, KCNJ5, TMC1, KCNN4, FAIM2, KCNK2, CACNB4, ABCC9, CACNA2D1, CACNG1, MT-ATP8, CLCC1, CALHM3, CACNB3, ASIC4, CACNG6,
SLC26A7, TMBIM1, KCNK15, PKD1L1, ANO8, LRRC26, CLCN7, KCNE3, TMEM150C, LRRC8B, CLIC2, SCNN1B, PACC1, MCOLN1, ANO3, OTOP3, CLCN6, ABCC8, BSND, ANO10, CACNB2, KCNE2, TRPC3, KCNK13, KCNJ6,
TMEM38B, AQP6, OTOP2, CLIC4, CUL5, KCNAB1, SCN2B, TSPOAP1, CLCN5, BNIP1, CACNG2, ASIC5, PKD1, UNC80, PKD2L2, KCNJ2, SLC17A3, TRPC4AP, GHITM, LRRC8A, TTYH3, ORAI1, TMEM109, SLC26A8, LRRC52,
ORAI3, KCNK12, KCNK17, TMC4, LRRC8D, SLC24A3, ANXA6, ORAI2, CACNA2D2, TRPM7, KCNK7, TRPC7, GRINA, PANX3, KCNJ9, SLC1A1, PIEZO1, ASIC3, SLC24A5, TMC7, SLC6A4, SLC26A11, SCNN1D, TMEM37, KCNE1,
GPHRA, PIEZO2, TMEM63C, PKD1L3, MCOLN2, CALHM1, KCNJ15, SCN4B, CLIC3, KCNE4, CHGB, LRRC38, KCNJ18, BEST2, KCNK4, KCNN3, PANX1, TMBIM4, TMEM87A, KCNT1, KCNJ16, GRM7, TMEM63A, SLC4A11, ATP5F1C,
KCNK5, KCNIP2, STIM2, SCNN1A, SLC24A4, ANO5, NOX5, MT-ATP6, KCNT2, KCNMB1, CLCA2, KCNJ8, AQP1, TRPC1, KCNJ10, CACHD1, KCNJ11, ANO1, TMEM175, CACNB1, LRRC55, KCNMB3, MFSD8, ATP5F1A, SHROOM2,
KCNK9, TMEM63B, ANO7, CLCN1, NCS1, SLC1A7, CACNA2D3, VDAC3, SLC24A2, TMBIM6, KCNMB4, TMCO1, STING1, KCNK18, PSEN1, KCNJ3, CCT8L2, CLCA1, CLCN2, GPHRB, ATP5F1EP2, KCNJ12, PKD1L2, TRPM6, KCNK1,
ATP5PO, KCNJ4, BEST1, TMC2, CACNG7, KCNK10, SEC61A1, SLC17A7, ANO4, KCNN2, ANO9, TMC5, CACNG8, CLCNKB, SLC5A8, SLC17A6, ANO6, ATP5ME, CLIC1, SLC26A9, PKDREJ, CALHM2, ATP5MG, PKD2, ATP5PF,
KCNAB3, LRRC8E, KCNMB2, OCA2, KCNK6, CLCN3, CCDC51, OPRM1, ANO2, ATP5MGL, ATP5MC1, LRRC8C, ATP5MF, TTYH1, CACNG5, ATP5F1E, ATP5PB, ATP5F1B, SLC1A4, KCNE5, CLCN4, SCN3B, CLCNKA, CACNG3, VDAC2,
VDAC1

Identifier: GO:0005216
Parent terms: is a monoatomic ion transmembrane transporter activity; is a channel activity
Child terms with annotated genes: voltage-gated monoatomic ion channel activity (174); monoatomic anion channel activity (94); monoatomic cation channel activity (334); mechanosensitive monoatomic ion channel activity (17); ligand-gated monoatomic ion channel activity (185); temperature-gated ion channel activity (3)
